Organism: Homo sapiens
Source: Harmonizome dataset GeneRIF Biological Term Annotations
Set type: biological term
Association: gene-biological term associations from literature-supported statements describing functions of genes
Measurement: association by literature curation

Genes (144):
CDKN1A, BCL6, SREBF1, SUV39H1, HDAC3, BBC3, DAPK2, H4C16, HDAC6, COL1A2, CDKN1C, GATA4, SP1, H3-4, PCSK6, MDM2, MAGEA11, CYP27B1, TIMP1, SFRP1, WRN, FLI1, CXCL8, ELL, DCAF1,
FOXP3, RBBP8, CAT, NFE2L2, AURKB, SP3, SIN3A, TPM1, CADM3, STRADA, KDM6B, SMAD7, RELA, CASP1, GRK2, IRS2, HDAC8, MAP1LC3B, DKK1, KAT8, SAFB, NDRG1, SIRT6, DLEC1, CREM,
CCL2, MTA2, MGMT, PRKAB1, RPS6KB1, AFP, TP53, DNMT1, SIRT3, ZBTB7B, MAGEA9, AADAC, UHRF1, IL2, CFTR, STAT1, FHL2, ERRFI1, SERPINB5, ATF4, NFKB1, FOXO1, KLF5, PHF6, SRY,
CDH1, ACSS2, HDAC4, MTAP, BCLAF1, BCL11A, TUBB3, RASSF1, NBN, TERT, CTTN, DUSP6, TFPI2, RHOB, MMP9, CCNB1, MYC, SIRT2, FOS, SIRT4, VSNL1, WT1, PRLR, PTEN, PGAM1,
MIR373, HDAC2, ESR1, BAX, STK11, CXCL10, MBD1, BCL11B, CTNNB1, POLR1E, YAP1, AKT1, PLAT, TP53BP1, ABCB1, ZMYND8, YY1, BANP, NFATC1, NR1H3, SMARCA2, PRSS21, DGCR8, AR, MIR132,
CDKN2A, EP300, NCOR2, KL, NACC1, BIRC5, KAT2B, FOXO3, FMR1, RND3, RUNX3, MIF, KAT5, SIRT1, HDAC1, NUDC, E2F1, CCAR2, ATP5PO

Gene set: deacetylation
